reciprocal meiotic recombination
Canis lupus familiaris, Gene Ontology annotations

The cell cycle process in which double strand breaks are formed and repaired through a single or double Holliday junction intermediate. This results in the equal exchange of genetic material between non-sister chromatids in a pair of homologous chromosomes. These reciprocal recombinant products ensure the proper segregation of homologous chromosomes during meiosis I and create genetic diversity.

Identifier: GO:0007131
Synonyms: gene conversion with reciprocal crossover
Parent terms: is a reciprocal homologous recombination; is a meiotic cell cycle process; part of meiosis I
Child terms with annotated genes: meiotic joint molecule formation (1); resolution of meiotic recombination intermediates (15); meiotic DNA double-strand break processing involved in reciprocal meiotic recombination (1); meiotic strand invasion involved in reciprocal meiotic recombination (1); chiasma assembly (3); double-strand break repair involved in meiotic recombination (9)
Aspect: biological process
Evidence codes: IBA biological aspect of ancestor; IEA electronic annotation; ISS sequence or structural similarity

Genes annotated directly (3):
- DMC1 (DNA meiotic recombinase 1): involved in, IEA; IBA
- SYCE3 (synaptonemal complex central element protein 3): involved in, IEA; IBA
- TRIP13 (thyroid hormone receptor interactor 13): involved in, ISS; IBA; IEA

Genes annotated directly: involved in, IEA (9):
A0A8I3NB52 CCNB1IP1 MEIOB MSH4 PSMC3IP RAD51D RNF212 RNF212B SPO11

Genes annotated directly: involved in, IBA; IEA (7):
- C1orf146
- CNTD1 (cyclin N-terminal domain containing 1)
- TEX11 (testis expressed 11)
- RAD51C (RAD51 paralog C)
- RAD51 (RAD51 recombinase)
- RAD54B (RAD54 homolog B)
- RAD54L (RAD54 like)

Further genes annotated to more specific terms (24):
- SYCP1 (synaptonemal complex protein 1)
- A0A8I3P6F9
- ZCWPW1 (zinc finger CW-type and PWWP domain containing 1)
- FANCM (FA complementation group M)
- FIGNL1 (fidgetin like 1)
- BRIP1 (BRCA1 interacting helicase 1)
- ANKLE1 (ankyrin repeat and LEM domain containing 1)
- TOP2B (DNA topoisomerase II beta)
- MSH5 (mutS homolog 5)
- MUS81 (MUS81 structure-specific endonuclease subunit)
- EME1 (essential meiotic structure-specific endonuclease 1)
- FANCD2 (FA complementation group D2)
- SLX4 (SLX4 structure-specific endonuclease subunit)
- A0A8I3N126
- BRME1 (break repair meiotic recombinase recruitment factor 1)
- SNRNP200 (small nuclear ribonucleoprotein U5 subunit 200)
- ZSWIM7 (zinc finger SWIM-type containing 7)
- C14orf39
- TOP2A (DNA topoisomerase II alpha)
- CENPX (centromere protein X)
- CENPS (centromere protein S)
- FIRRM (FIGNL1 interacting regulator of recombination and mitosis)
- HFM1 (helicase for meiosis 1)
- ERCC4 (ERCC excision repair 4, endonuclease catalytic subunit)
